# phosphotransferase activity, for other substituted phosphate groups

Organism: Bos taurus
Source: Gene Ontology annotations
Aspect: molecular function
Evidence codes: IBA biological aspect of ancestor; IEA electronic annotation

Catalysis of the transfer of a substituted phosphate group, other than diphosphate or nucleotidyl residues, from one compound (donor) to a another (acceptor).

Genes annotated directly (1):
- FKRP (fukutin related protein): enables, IBA; IEA

Genes annotated directly: enables, IEA (10):
- CDIPT (CDP-diacylglycerol--inositol 3-phosphatidyltransferase)
- CEPT1 (choline/ethanolamine phosphotransferase 1)
- CHPT1 (choline phosphotransferase 1)
- CRLS1 (cardiolipin synthase 1)
- DPAGT1 (dolichyl-phosphate N-acetylglucosaminephosphotransferase 1)
- FKTN (fukutin)
- SAMD8 (sterile alpha motif domain containing 8)
- SELENOI (selenoprotein I)
- SGMS1 (sphingomyelin synthase 1)
- SGMS2 (sphingomyelin synthase 2)

Further genes annotated to more specific terms (8):
AASDHPPT, GNPTAB, PGS1, PIGG, PIGN, PIGO, PTDSS1, PTDSS2

Identifier: GO:0016780
Parent terms: is a transferase activity, transferring phosphorus-containing groups
Child terms with annotated genes: ceramide phosphoethanolamine synthase activity (3); UDP-N-acetylglucosamine-dolichyl-phosphate N-acetylglucosaminephosphotransferase activity (1); UDP-N-acetylglucosamine-lysosomal-enzyme N-acetylglucosaminephosphotransferase activity (1); holo-[acyl-carrier-protein] synthase activity (1); CDP-alcohol phosphatidyltransferase activity (6); phosphatidyltransferase activity (1); sphingomyelin synthase activity (2); 1-alkenyl-2-acylglycerol choline phosphotransferase activity (1); ceramide cholinephosphotransferase activity (1); mannose-ethanolamine phosphotransferase activity (3); L-serine-phosphatidylethanolamine phosphatidyltransferase activity (2); L-serine-phosphatidylcholine phosphatidyltransferase activity (1)
